Relations of Homo sapiens SNORA77 in curated interaction databases, through Pathway Commons

SNORA77 interacts with SIRT7 (BioGRID) [PMID 26867678].